MP_ABNORMAL_HEPATIC_GLUCOSE_PRODUCTION
Mus musculus, MSigDB 2026.2.Mm, Mammalian Phenotype Ontology

an anomaly in the production of glucose in the liver

Exact source: MP:0020101

Members (16):
Nucb2, Appl1, Crtc2, C2cd5, Pygl, Lipe, Gls2, Gck, Ccar2, Alkbh7, Or4m1, Wdfy2, Baiap2l1, Dusp1, Foxa3, Slc22a1
